# O6-alkylguanine-DNA binding

Organism: Schizosaccharomyces pombe
Source: Gene Ontology annotations
Aspect: molecular function
Evidence codes: EXP inferred from experiment; IDA direct assay

Binding to an O6-alkylguanine adduct in DNA.

Genes annotated directly (1):
- atl1 (alkyltransferase-like protein Atl1): enables, IDA PMID:16679453; EXP (part of transcription-coupled nucleotide-excision repair) PMID:22658721; EXP (part of global genome nucleotide-excision repair) PMID:22658721; IDA PMID:23112169

Identifier: GO:0032132
Parent terms: is a alkylated DNA binding
